# WHITE MATTER LESION PROGRESSION

Organism: Homo sapiens
Source: Enrichr library GWAS Catalog 2025
Set type: genes mapped to variants associated with a trait
Resource: https://www.ebi.ac.uk/gwas

Genes (9):
CNNM2, AS3MT, DUSP10, SLC4A8, IRS2, NT5C2, MACROD2, CLDN23, HTR1A
